Organism: Xenopus tropicalis
Source: Gene Ontology annotations
Aspect: biological process
Evidence codes: IBA biological aspect of ancestor; IEA electronic annotation; ISS sequence or structural similarity

Genes annotated directly (9):
- arih1 (ariadne RBR E3 ubiquitin protein ligase 1): acts upstream of or within, IEA; ISS
- uvssa (UV stimulated scaffold protein A): acts upstream of or within, ISS
- vcp (valosin containing protein): acts upstream of or within, ISS
- tnfaip1 (TNF alpha induced protein 1): acts upstream of or within, ISS; IEA | involved in, IBA
- rnf168 (ring finger protein 168, E3 ubiquitin protein ligase): acts upstream of or within, IEA; ISS
- ccnf (cyclin F): acts upstream of or within, ISS
- anapc16 (anaphase promoting complex subunit 16): acts upstream of or within, IEA; ISS
- marchf2 (membrane associated ring-CH-type finger 2): acts upstream of or within, ISS; IEA | involved in, IBA
- cul3 (cullin 3): acts upstream of or within, ISS; IEA | involved in, IBA

Genes annotated directly: acts upstream of or within, IEA (169):
anapc13, anapc15, anapc2, anapc4, anapc5, ankib1, arih2, asb1, asb10, asb12, asb12.2, asb14, asb15, asb16, asb18, asb2, asb3, asb4, asb6, asb7, asb8, birc6, cbl, cblb, cblc,
chfr, chmp3, cish, cul9, dcaf1, dcaf10, dcaf11, dcaf12, dcaf13, dcaf17, dda1, ddb1, ddb2, dtl, fbxl20, fbxo31, fbxo43, fbxo45, fbxo5, fbxw5, hectd1, hecw1, huwe1, itch, keap1,
klhdc10, klhl13, klhl15, klhl17, klhl21, klhl22, klhl36, klhl7, LOC100485254, LOC100487584, LOC100497319, LOC100498424, LOC108645237, LOC108647342, LOC116410408, ltn1, marchf1, marchf11, marchf4, marchf8, marchf9, med8, mgrn1, mul1, mul1a,
mycbp2, mylip, nedd4, nedd4l, neurl2, parp2, ppil2, ppp1r11, prpf19, rab40b, rab40c, rad18, rbbp6, rbck1, rfwd3, ring1, rnf111, rnf114, rnf121, rnf123, rnf125, rnf138, rnf14.2, rnf14.3, rnf14.4,
rnf14.5, rnf144a, rnf144b, rnf146, rnf151, rnf152, rnf157, rnf166, rnf170, rnf181, rnf185, rnf19a, rnf19b, rnf2, rnf20, rnf217, rnf40, rnf41, rnf43, rnf5, rnf8, rnft1, sh3rf1, sh3rf3, siah1,
siah2, siah3, skp1, smurf1, smurf2, socs1, socs2, socs3, socs3l, socs4, socs5, socs6, socs7, spop, spsb1, spsb3, spsb4, stub1, syvn1, tiparp, tmem129, traf6, trim37, trim72, trip12,
ttc3, tulp4, ube2g1, ube2n, ube2s, ube2w, ube2z, ube3a, ube3b, ube4a, ube4b, ubox5, vcpip1, wdsub1, wsb1, wsb2, wwp1, wwp2, znrf1

Genes annotated directly: acts upstream of or within, IEA | involved in, IBA (37):
- asb11 (ankyrin repeat and SOCS box containing 11)
- asb13 (ankyrin repeat and SOCS box containing 13)
- asb5 (ankyrin repeat and SOCS box containing 5)
- asb9 (ankyrin repeat and SOCS box containing 9)
- cbll1 (Cbl proto-oncogene-like 1, E3 ubiquitin protein ligase)
- cul1 (cullin 1)
- cul2 (cullin 2)
- cul4a (cullin 4A)
- cul4b (cullin 4B)
- cul5 (cullin 5)
- dcaf15 (DDB1 and CUL4 associated factor 15)
- dtx1 (deltex 1)
- dtx2 (deltex 2, E3 ubiquitin ligase)
- dtx3 (deltex E3 ubiquitin ligase 3)
- dtx3-like (deltex E3 ubiquitin ligase 3 like)
- dtx3l (deltex E3 ubiquitin ligase 3L)
- dtx4 (deltex 4, E3 ubiquitin ligase)
- fbxo25 (F-box protein 25)
- fbxo32 (F-box protein 32)
- herc2 (HECT and RLD domain containing E3 ubiquitin protein ligase 2)
- LOC101734110 (uncharacterized LOC101734110)
- marchf3 (membrane associated ring-CH-type finger 3)
- mib1 (MIB E3 ubiquitin protein ligase 1)
- mib2 (MIB E3 ubiquitin protein ligase 2)
- mkrn1 (makorin ring finger protein 1)
- mkrn2 (makorin ring finger protein 2)
- pcnp (PEST proteolytic signal containing nuclear protein)
- pdzrn3 (PDZ domain containing ring finger 3)
- rnf126 (ring finger protein 126)
- rnf182 (ring finger protein 182)
- uba1 (ubiquitin like modifier activating enzyme 1)
- uba6 (ubiquitin-like modifier activating enzyme 6)
- ubr1 (ubiquitin protein ligase E3 component n-recognin 1)
- ubr2 (ubiquitin protein ligase E3 component n-recognin 2)
- ubr3 (ubiquitin protein ligase E3 component n-recognin 3)
- uhrf1 (ubiquitin-like with PHD and ring finger domains 1)
- uhrf2 (ubiquitin-like with PHD and ring finger domains 2, E3 ubiquitin protein ligase)

Genes annotated directly: acts upstream of or within, ISS; IEA (9):
- ubac1 (UBA domain containing 1)
- crbn (cereblon)
- fbxl5 (F-box and leucine-rich repeat protein 5)
- fbxl15 (F-box and leucine-rich repeat protein 15)
- fbxo9 (F-box protein 9)
- znrf3 (zinc and ring finger 3)
- hace1 (HECT domain and ankyrin repeat containing E3 ubiquitin protein ligase 1)
- klhl25 (kelch like family member 25)
- rlim (ring finger protein, LIM domain interacting)

Genes annotated directly: involved in, IBA (38):
eipr1 rnf26 LOC116406887 cand2 rbx1 mkrn3 cdc27 rnf7 LOC100492804 uba52 cdc16 herc6 rnf220 msl2 rnf44 cand1 znf598 rnf223 LOC105948357 kctd10 herc4 tor3a traip rnf38 rps27a
cdc23 det1 anapc11 cnot4 rnf115 rnf225 brap anapc7 rchy1 herc3 ubc rnf208 rnf183

Shown not to apply (1):
- nedd8 (neural precursor cell expressed, developmentally down-regulated 8): involved in, IBA

Further genes annotated to more specific terms (52):
amfr, anapc1, anapc10, bard1, cdc26, cdc34, ercc8, fancl, fbxl7, fbxo22, fbxo28, fbxo38, fbxo4, hectd2, LOC105947414, LOC116408934, marchf5, nhlrc1, nhlrc3, obi1, peli1, peli2, pex12, rc3h1, rmnd5a,
rnf180, rnf31, shprh, skp2, topors, traf2, traf3ip3, trim2, trim3, trim32, trim71, ube2a, ube2b, ube2d1, ube2d4, ube2e1, ube2e3, ube2g2, ube2h, ube2l3, ube2r2, ube2u, ube3c, ube3d, ubr5,
XB5919442, znrf2

GO term: protein ubiquitination
The process in which one or more ubiquitin groups are added to a protein.
Identifier: GO:0016567
Synonyms: protein ubiquitinylation; protein ubiquitylation
Parent terms: is a protein modification by small protein conjugation
Child terms with annotated genes: protein polyubiquitination (93); protein monoubiquitination (13); protein autoubiquitination (4)
